# positive regulation of epithelial cell migration

Organism: Canis lupus familiaris
Source: Gene Ontology annotations
Aspect: biological process
Evidence codes: IBA biological aspect of ancestor; IEA electronic annotation; IMP mutant phenotype; ISS sequence or structural similarity

Any process that activates or increases the frequency, rate or extent of epithelial cell migration.

Genes annotated directly (7):
- SOX9 (SRY-box transcription factor 9): involved in, ISS
- GNG2 (G protein subunit gamma 2): involved in, IMP (has input VIL1) PMID:18054784
- PLCG2 (phospholipase C gamma 2): involved in, IBA; IEA
- PATJ (PATJ crumbs cell polarity complex component): involved in, IMP PMID:17235357
- VIM (vimentin): involved in, IMP PMID:19386766
- PLCG1 (phospholipase C gamma 1): involved in, IBA; IEA
- SCRIB (scribble planar cell polarity protein): involved in, IMP PMID:19386766

Genes annotated directly: involved in, IEA (14):
- HIF1A (hypoxia inducible factor 1 subunit alpha)
- CTSH (cathepsin H)
- RAB25 (RAB25, member RAS oncogene family)
- PRKCE (protein kinase C epsilon)
- RTN4 (reticulon 4)
- IFNG (interferon gamma)
- HDAC6 (histone deacetylase 6)
- DOCK5 (dedicator of cytokinesis 5)
- FGF10 (fibroblast growth factor 10)
- RREB1 (ras responsive element binding protein 1)
- TGFB2 (transforming growth factor beta 2)
- BMPR2 (bone morphogenetic protein receptor type 2)
- RAB11A (RAB11A, member RAS oncogene family)
- VIL1 (villin 1)

Further genes annotated to more specific terms (4):
- EPB41L4B (erythrocyte membrane protein band 4.1 like 4B)
- HBEGF (heparin binding EGF like growth factor)
- MMP9 (matrix metallopeptidase 9)
- MTOR (mechanistic target of rapamycin kinase)

Identifier: GO:0010634
Parent terms: is a regulation of epithelial cell migration; is a positive regulation of cell migration
Regulates: positively regulates epithelial cell migration
Child terms with annotated genes: positive regulation of keratinocyte migration (5)
